TRIM7 (Homo sapiens): relations recorded in curated interaction databases

TRIM7 interacts with AARSD1 (IntAct) [PMID 25036637]; ADIPOQ (BioGRID) [PMID 33961781]; AQP1 (IntAct/BioGRID) [PMID 32296183]; BCAM (IntAct/BioGRID) [PMID 32296183]; BCAP31 (BioGRID) [PMID 33961781]; BECN1 (BioGRID) [PMID 36042481]; BRMS1 (BioGRID) [PMID 32853985]; CD48 (BioGRID) [PMID 33961781]; CDK13 (IntAct/BioGRID) [PMID 32296183]; CFL2 (IntAct/BioGRID) [PMID 32296183]; CRYAA (BioGRID) [PMID 33961781]; CRYGC (IntAct/BioGRID) [PMID 32296183]; CTNNAL1 (IntAct/BioGRID) [PMID 32296183]; DES (HPRD) [PMID 11916970]; ECT2 (BioGRID) [PMID 31586073]; FCN1 (BioGRID) [PMID 33961781]; GLUL (BioGRID) [PMID 33961781]; GTF2A2 (IntAct/BioGRID) [PMID 32296183]; GTPBP4 (BioGRID) [PMID 32853985]; GYG1 (BioGRID/HPRD) [PMID 11916970, 14984203, 33989636, 35893676, 35982226]; H1-2 (BioGRID) [PMID 32853985]; H1-5 (BioGRID) [PMID 32853985]; HAO2 (BioGRID) [PMID 33961781]; HSF2 (IntAct) [PMID 25036637]; HSP90AA1 (BioGRID) [PMID 22939624].
TRIM7 interacts with HSP90AB1 (IntAct) [PMID 22939624]; IFI35 (BioGRID) [PMID 33961781]; IRAK4 (IntAct/BioGRID) [PMID 32296183]; KIF20A (BioGRID) [PMID 31586073]; KRT1 (BioGRID) [PMID 32853985]; KRT16 (BioGRID) [PMID 32853985]; KRT2 (BioGRID) [PMID 32853985]; KRT6C (BioGRID) [PMID 32853985]; LYPD6B (BioGRID) [PMID 33961781]; MAD2L2 (IntAct/BioGRID) [PMID 32296183]; MAP1LC3B (BioGRID) [PMID 36042481]; NAA35 (IntAct/BioGRID) [PMID 32296183]; NABP1 (IntAct/BioGRID) [PMID 32296183]; NCOA4 (BioGRID) [PMID 36067704]; NDEL1 (IntAct/BioGRID) [PMID 28514442, 33961781]; NPTX1 (BioGRID) [PMID 33961781]; OTUD6A (IntAct/BioGRID) [PMID 32296183]; PLEKHG7 (BioGRID) [PMID 33961781]; PNMA2 (BioGRID) [PMID 33961781]; PRPS2 (BioGRID) [PMID 33961781]; PRPSAP1 (BioGRID) [PMID 33961781]; PTGES3L-AARSD1 (IntAct) [PMID 25036637]; PTPN18 (BioGRID) [PMID 33961781]; RAB2A (IntAct/BioGRID) [PMID 32296183]; RELA (BioGRID) [PMID 31958511].
TRIM7 interacts with RIN1 (IntAct/BioGRID) [PMID 32296183]; RNASE1 (IntAct/BioGRID) [PMID 32296183]; RNF187 (BioGRID) [PMID 35893676, 35982226]; RPL4 (BioGRID) [PMID 32853985]; RRBP1 (BioGRID) [PMID 32853985]; RSPH14 (IntAct/BioGRID) [PMID 32296183]; RWDD2B (IntAct/BioGRID) [PMID 32296183, 35982226]; SAMD3 (BioGRID) [PMID 33961781]; SIAH1 (IntAct/BioGRID) [PMID 25416956]; SRC (BioGRID) [PMID 31802035]; TOP3B (BioGRID) [PMID 35748872]; TP53I13 (IntAct/BioGRID) [PMID 32296183]; TRIM16 (BioGRID) [PMID 33961781]; TRMT10A (IntAct/BioGRID) [PMID 32296183]; UBE2D1 (BioGRID) [PMID 21143188, 31802035, 32641828]; UBE2D2 (BioGRID) [PMID 21143188]; UBE2D3 (BioGRID) [PMID 21143188]; UBE2E1 (BioGRID) [PMID 21143188]; UBE2N (BioGRID) [PMID 35893676]; UBE2W (BioGRID) [PMID 35893676]; VPS26B (IntAct/BioGRID) [PMID 26496610]; YWHAZ (BioGRID) [PMID 36042481]; ZNRD2 (BioGRID) [PMID 33961781].